site of polarized growth
Saccharomyces cerevisiae, YeastEnrichr library Cellular Component AutoRIF

Set type: genes linked to the term through PubMed papers that mention both

Genes (199):
ABP1, ACE2, ACT1, ADH1, AFR1, AIP5, AKR1, ALG2, ARO7, ASH1, AXL1, AXL2, BCK1, BEM1, BEM2, BEM3, BNI1, BNR1, BOI1, BOI2, BPL1, BUD13, BUD2, BUD3, BUD32,
BUD4, BUD5, BUD6, BUD8, BUD9, CBK1, CBR1, CCT6, CDC10, CDC11, CDC12, CDC24, CDC28, CDC3, CDC4, CDC42, CDC43, CDC53, CDC55, CHS2, CHS3, CHS5, CLA4, CLB2, CLN2,
CMD1, CNA1, CNB1, COF1, CRZ1, CSE2, CYS4, DIA1, DIA2, DIA3, DIA4, DNF2, DPS1, EGH1, ELM1, END3, EPO1, ERG4, ERV14, EXO70, FAR1, FLO11, FPS1, FUS1, FUS2,
FUS3, GAL1, GCR1, GEA2, GIC1, GIC2, GND1, GRR1, GTR1, GYL1, GYP5, HIS3, HOF1, HOG1, HPF1, HSC82, HSL1, HSL7, HYM1, IRA1, KEL1, KEL2, KES1, KEX2, KIC1,
KSS1, LAS17, MED1, MET4, MF(ALPHA)1, MID2, MKK1, MKK2, MSN5, MSO1, MUB1, MYO1, MYO2, MYO4, NCP1, OSH7, OXA1, PAN1, PEA2, PEF1, PEX3, PFY1, PGI1, PHO85, PIL1,
PKC1, PRP8, PSA1, PTC4, PUF6, RAS2, RAX1, RAX2, RDI1, RGA1, RGA2, RHO1, RHO2, RHO3, RHO4, ROM2, RSP5, RSR1, RVS161, RVS167, SAC6, SAH1, SCW11, SEC10, SEC15,
SEC2, SEC3, SEC4, SEC9, SHE2, SIR2, SIR4, SIT4, SKN7, SLA1, SLA2, SLT2, SMI1, SMY1, SNC1, SNF1, SPA2, SRB8, SRO7, SRP101, SRV2, SSD1, SSN3, SSN8, SST2,
STE11, STE2, STE20, STE4, STE5, STE7, SWE1, TAF10, TAO3, TCP1, TEF1, TOR1, TOR2, TOS2, TPM1, TPM2, TUB1, UBI4, VRP1, YDJ1, YPT1, YPT31, YPT32, ZUO1
